Organism: Homo sapiens
Source: Enrichr library lncHUB lncRNA Co-Expression
Set type: genes whose expression correlates most with the named gene across public RNA-seq samples
Resource: https://amp.pharm.mssm.edu/lnchub/

Genes (100):
- TMA7 (translation machinery associated 7 homolog)
- SYT11 (synaptotagmin 11)
- TPST1 (tyrosylprotein sulfotransferase 1)
- FOXG1 (forkhead box G1)
- SNRPG (small nuclear ribonucleoprotein polypeptide G)
- DPYSL2 (dihydropyrimidinase like 2)
- GEMIN6 (gem nuclear organelle associated protein 6)
- CCDC182 (coiled-coil domain containing 182)
- ALOX5AP (arachidonate 5-lipoxygenase activating protein)
- ZDHHC15 (zDHHC palmitoyltransferase 15)
- GAP43 (growth associated protein 43)
- PDZD11 (PDZ domain containing 11)
- IQCJ-SCHIP1 (IQCJ-SCHIP1 readthrough)
- CHI3L1 (chitinase 3 like 1)
- CNN3 (calponin 3)
- MC5R (melanocortin 5 receptor)
- ANKRD34A (ankyrin repeat domain 34A)
- TMIGD3 (transmembrane and immunoglobulin domain containing 3)
- OR3A2 (olfactory receptor family 3 subfamily A member 2)
- SRI (sorcin)
- KCNIP1 (potassium voltage-gated channel interacting protein 1)
- PTN (pleiotrophin)
- RPS10-NUDT3 (RPS10-NUDT3 readthrough)
- PURG (purine rich element binding protein G)
- OR9Q1 (olfactory receptor family 9 subfamily Q member 1)
- GPR34 (G protein-coupled receptor 34)
- POU3F2 (POU class 3 homeobox 2)
- UBE2E1 (ubiquitin conjugating enzyme E2 E1)
- SAP30 (Sin3A associated protein 30)
- RPS27A (ribosomal protein S27a)
- DBX2 (developing brain homeobox 2)
- ACYP2 (acylphosphatase 2)
- TUBB2A (tubulin beta 2A class IIa)
- STIM2 (stromal interaction molecule 2)
- SNAPIN (SNAP associated protein)
- HNRNPH2 (heterogeneous nuclear ribonucleoprotein H2)
- GFAP (glial fibrillary acidic protein)
- COA5 (cytochrome c oxidase assembly factor 5)
- LY86 (lymphocyte antigen 86)
- POLR2G (RNA polymerase II subunit G)
- ITPRIPL1 (ITPRIP like 1)
- LDHAL6A (lactate dehydrogenase A like 6A)
- C3orf38 (chromosome 3 open reading frame 38)
- SNX3 (sorting nexin 3)
- MIR9-1HG (MIR9-1 host gene)
- CLEC19A (C-type lectin domain containing 19A)
- SNRNP27 (small nuclear ribonucleoprotein U4/U6.U5 subunit 27)
- PPIA (peptidylprolyl isomerase A)
- ENOPH1 (enolase-phosphatase 1)
- PLA2G5 (phospholipase A2 group V)
- MAGED4B (MAGE family member D4B)
- RHEB (Ras homolog, mTORC1 binding)
- ELP5 (elongator acetyltransferase complex subunit 5)
- DPP10 (dipeptidyl peptidase like 10)
- MED31 (mediator complex subunit 31)
- COXFA4 (cytochrome c oxidase associated subunit FA4)
- CERS1 (ceramide synthase 1)
- SIRAL1 (SIR2 antiphage like 1)
- GAL3ST4 (galactose-3-O-sulfotransferase 4)
- CSPG5 (chondroitin sulfate proteoglycan 5)
- DLEU7 (deleted in lymphocytic leukemia 7)
- OR52A1 (olfactory receptor family 52 subfamily A member 1)
- AGPAT5 (1-acylglycerol-3-phosphate O-acyltransferase 5)
- PSRC1 (proline and serine rich coiled-coil 1)
- C3orf22 (chromosome 3 open reading frame 22)
- CHI3L2 (chitinase 3 like 2)
- UBE2D4 (ubiquitin conjugating enzyme E2 D4)
- EPCIP (exosomal polycystin 1 interacting protein)
- SCRG1 (stimulator of chondrogenesis 1)
- GDF1 (growth differentiation factor 1)
- CCDC192 (coiled-coil domain containing 192)
- SEC61G (SEC61 translocon subunit gamma)
- YWHAE (tyrosine 3-monooxygenase/tryptophan 5-monooxygenase activation protein epsilon)
- FCGR1A (Fc gamma receptor Ia)
- TMPO (thymopoietin)
- TREM2 (triggering receptor expressed on myeloid cells 2)
- C1orf54 (chromosome 1 open reading frame 54)
- TIMP4 (TIMP metallopeptidase inhibitor 4)
- DBI (diazepam binding inhibitor, acyl-CoA binding protein)
- NSL1 (NSL1 component of MIS12 kinetochore complex)
- DENND2A (DENN domain containing 2A)
- RGMA (repulsive guidance molecule BMP co-receptor a)
- SCHIP1 (schwannomin interacting protein 1)
- KLHL4 (kelch like family member 4)
- FPR1 (formyl peptide receptor 1)
- TUBB2B (tubulin beta 2B class IIb)
- STRIP1 (striatin interacting protein 1)
- ID3 (inhibitor of DNA binding 3)
- FAM181A (family with sequence similarity 181 member A)
- ACRV1 (acrosomal vesicle protein 1)
- MT3 (metallothionein 3)
- SEPTIN7 (septin 7)
- RFX4 (regulatory factor X4)
- KLHDC8A (kelch domain containing 8A)
- VSIG4 (V-set and immunoglobulin domain containing 4)
- ADORA3 (adenosine A3 receptor)
- BAALC (BAALC binder of MAP3K1 and KLF4)
- TUBA1A (tubulin alpha 1a)
- KRTAP4-16 (keratin associated protein 4-16)
- C2orf80 (chromosome 2 open reading frame 80)

Gene list: LINC02309
